Disease: Hyperkinesia
Species: Homo sapiens
Database: DisGeNET, all sources
UMLS: C3887506
Class: Disease or Syndrome

Score 0.3 or more (32):
- SLC6A3 (solute carrier family 6 member 3)
- CNTNAP2 (contactin associated protein 2)
- ADCY1 (adenylate cyclase 1)
- ADCY8 (adenylate cyclase 8)
- ADORA2A (adenosine A2a receptor)
- BCHE (butyrylcholinesterase)
- CALCA (calcitonin related polypeptide alpha)
- CCK (cholecystokinin)
- CRHR1 (corticotropin releasing hormone receptor 1)
- DRD1 (dopamine receptor D1)
- DRD2 (dopamine receptor D2)
- DRD3 (dopamine receptor D3)
- FOS (Fos proto-oncogene, AP-1 transcription factor subunit)
- GABBR1 (gamma-aminobutyric acid type B receptor subunit 1)
- GCG (glucagon)
- GRIA1 (glutamate ionotropic receptor AMPA type subunit 1)
- GRIA2 (glutamate ionotropic receptor AMPA type subunit 2)
- HTR2A (5-hydroxytryptamine receptor 2A)
- HTR2C (5-hydroxytryptamine receptor 2C)
- IL2 (interleukin 2)
- MAP6 (microtubule associated protein 6)
- NGF (nerve growth factor)
- NPY (neuropeptide Y)
- NPPC (natriuretic peptide C)
- NTRK2 (neurotrophic receptor tyrosine kinase 2)
- NTS (neurotensin)
- OXT (oxytocin/neurophysin I prepropeptide)
- SNCG (synuclein gamma)
- TH (tyrosine hydroxylase)
- DISC1 (DISC1 scaffold protein)
- GIT1 (GIT ArfGAP 1)
- NPS (neuropeptide S)

Score 0.1 to 0.3 (27):
- PDE10A (phosphodiesterase 10A)
- GNAO1 (G protein subunit alpha o1)
- GRIN1 (glutamate ionotropic receptor NMDA type subunit 1)
- NGLY1 (N-glycanase 1)
- TRAPPC11 (trafficking protein particle complex subunit 11)
- PRRT2 (proline rich transmembrane protein 2)
- CACNA1B (calcium voltage-gated channel subunit alpha1 B)
- CACNA1E (calcium voltage-gated channel subunit alpha1 E)
- CAMK2B (calcium/calmodulin dependent protein kinase II beta)
- GCH1 (GTP cyclohydrolase 1)
- NEUROD2 (neuronal differentiation 2)
- PSAP (prosaposin)
- PTS (6-pyruvoyltetrahydropterin synthase)
- SCN2A (sodium voltage-gated channel alpha subunit 2)
- SYT1 (synaptotagmin 1)
- ZNF142 (zinc finger protein 142)
- ALDH5A1 (aldehyde dehydrogenase 5 family member A1)
- SUCLA2 (succinate-CoA ligase ADP-forming subunit beta)
- GNE (glucosamine (UDP-N-acetyl)-2-epimerase/N-acetylmannosamine kinase)
- SLC9A6 (solute carrier family 9 member A6)
- YME1L1 (YME1 like 1 ATPase)
- IQSEC2 (IQ motif and Sec7 domain ArfGEF 2)
- FRRS1L (ferric chelate reductase 1 like)
- RTTN (rotatin)
- PNKD (PNKD metallo-beta-lactamase domain containing)
- PYCR2 (pyrroline-5-carboxylate reductase 2)
- THOC2 (THO complex subunit 2)

Score below 0.1, mostly text-mined (21):
ADCY5, TOR1A, ABAT, CLN3, FXN, KCNJ6, MAPT, MEF2C, SRGN, ATXN1, SCN1A, SLC2A1, SLC18A2, IER3, DEPDC5, PLPPR4, PTGR1, PRG1, ATP8A2, SLC32A1, TMEM240
